Organism: Homo sapiens
Source: ChEA3 tissue library, pancreas
Content: genes co-expressed with the factor in samples of this tissue

Co-expressed genes (300):
SAMD10, SCAF1, SCRIB, ZNF865, RPS6KA4, LRFN4, UNC93B1, LMF2, HSF1, SSH3, NAPRT, PML, POLD1, OGFR, LRRC14, RNF31, PKP3, DVL1, PIGQ, WDR90, GRK2, WDR24, PRR12, ABHD16B, SIX5,
SACK1H, MROH6, BRAT1, PAQR4, XRCC3, CAPN10, TBL3, TBC1D10B, ALDH16A1, NUP62, MED25, TEDC1, CAPN15, DTX2, NDOR1, LIME1, TRIM47, ZGPAT, INTS1, LIMK1, FBXL19, INF2, RP4-583P15.15, MAP3K11, LRRC45,
PLEC, BOK, MED15, TRMT61A, TONSL, SAMD1, ADAM15, CAPN1, ANAPC2, C1orf159, RARG, UNC13D, RNPEPL1, ZNF574, DHX34, PLXNB2, FBF1, LGALS3BP, EPS8L2, CTBP1, SLC75A1, AGRN, TTC7A, PLEKHH3, RHBDF2,
CTDSP1, PIEZO1, DOK7, TRABD, EML3, AP2A1, SF3A2, TELO2, SLC26A1, RHBDF1, MTA1, GIPC1, BRF1, HGS, SHARPIN, CLCN7, TNRC18, ZNF213, CLN6, ITGA3, CIC, TNK2, HELZ2, ARHGAP27, NCOR2,
TRMT2A, OSBPL5, ARFRP1, E4F1, RHOT2, CEP131, LAMA5, XYLT2, DPP9, CPTP, FAAP100, C15orf62, STK25, TRIM8, BCAR1, ZNF341, REXO1, GSDMD, TRIOBP, NCAPH2, KCNN4, PACS2, SIPA1, SBNO2, FLYWCH1,
UCKL1, ZDHHC8, RRAS, DGKQ, RFX1, TRIM11, CNOT12, RTEL1-TNFRSF6B, FASTK, NRBP2, SCAMP4, DMWD, PCED1A, NUMA1, PTK6, FZR1, FBXO46, GHDC, FBXL6, MAP1S, DNASE1L2, SHROOM1, HDAC7, AGAP3, ZNF205,
GPC1, BCL9L, AMDHD2, PNKP, CORO1B, KMT2B, PLPP2, EME2, EPN1, ALDH3B1, CCDC9, RP11-1212A22.1, POLRMT, PNPLA2, ZNF707, BOP1, PRICKLE3, ERF, SYMPK, JUP, SLC10A3, BICRA, ZNF282, ZNF526, NFKB2,
EHBP1L1, PARP3, ZMIZ2, MTG2, ATG2A, POLM, RP11-927P21.4, DUS1L, CARD10, SHKBP1, SMPD4, ALG12, SLC12A9, RFNG, ZNF598, TCIRG1, CLIC3, TRAF2, EHD2, ZNF579, LIPE, MBOAT7, MVP, PIDD1, TRIP10,
INPPL1, SIRT7, NOC4L, NELFB, DHX58, CAPG, PROB1, NIBAN2, MIER2, NECAB3, UBALD1, PRKD2, RAB40C, CHMP1A, FBXL18, PHRF1, DDX51, CCHCR1, ARAP3, EHMT2, BTBD2, CD151, MELTF, STRN4, DDX11,
RTEL1, WNT10A, LZTS2, TBC1D2, KLHL17, SART1, SBF1, ZBTB7A, TUT1, TMC6, MST1R, CYBA, HDAC10, RNF207, ACTMAP, PYCR3, TSC2, CEP170B, ZC3H3, ARHGAP39, SLC52A3, RBCK1, MIGA2, TAFAZZIN, HAGHL,
ZFP41, PLCB3, SEPTIN9, TMEM129, UNKL, TAF6, TMUB2, PTPRU, IQANK1, FOXQ1, NCLN, MGLL, SPNS1, MUS81, AXIN1, GLI4, SLC29A2, EVI5L, ATP13A1, SPATA20, ARHGAP33, ATF6B, RASSF7, SLC4A2, FKBP8,
GPR153, PFKL, SLX1A, SLC25A10, RPUSD1, C19orf47, PKN1, FBXL8, PMEPA1, ATXN2L, PPP1R13L, TRAF7, CCDC142, TMEM44, RARA, LY6E, DCAF15, PPAN-P2RY11, B3GNT3, PROM2, CCDC9B, CCDC61, PPP1R16A, ZNF628, PRSS22

Transcription factor: SLC2A4RG (SLC2A4 regulator)
